abnormal cervical lymph node morphology
Mus musculus (genes given as human orthologs), Harmonizome dataset MPO Gene-Phenotype Associations

any structural anomaly of the lymph nodes found near the neck and shoulders (Mammalian Phenotype Ontology, MP_0002351)

Link: http://www.informatics.jax.org/searches/Phat.cgi?id=MP:0002351
Set type: phenotype
Association: gene-phenotype associations from phenotyping studies of knockout mice
Measurement: association by various assays depending on phenotype

Genes (17):
MAP3K14, PTGER1, LTB, CXCR2, CXCR5, PRKCH, LTA, TNFSF11, TNF, NFKB2, CDKN1A, TRAF3IP2, TBXA2R, IL7, POLB, IKZF1, CTNNB1
